GO term: glutaminyl-tRNA aminoacylation
Species: Escherichia coli K-12
Database: Gene Ontology annotations
Description: The process of coupling glutamine to glutaminyl-tRNA, catalyzed by glutaminyl-tRNA synthetase. The glutaminyl-tRNA synthetase is a class-I synthetase. The activated amino acid is transferred to the 2'-OH group of a glutamine-accetping tRNA. The 2'-O-aminoacyl-tRNA will ultimately migrate to the 3' position via transesterification.
Identifier: GO:0006425
Parent terms: is a tRNA aminoacylation for protein translation
Aspect: biological process
Evidence codes: IBA biological aspect of ancestor; IDA direct assay; IEA electronic annotation

Genes annotated directly (1):
- glnS (glutamine--tRNA ligase): acts upstream of or within, IDA PMID:16734422 | involved in, IEA; IBA
